DrugBank Drug Targets
Organism: Homo sapiens
Source: Harmonizome
Sets of proteins targeted by drugs by manual literature curation

PRSS1 (1-(4-Amidinophenyl)-3-(4-Chlorophenyl)Urea)
CA2 (4-(Aminosulfonyl)-N-[(2,5-Difluorophenyl)Methyl]-Benzamide)
PRSS1 (2-(2-Hydroxy-Phenyl)-1h-Indole-5-Carboxamidine)
IGKC (4-{4-[2-(1A,7A-DIMETHYL-4-OXY-OCTAHYDRO-1-OXA-4-AZA-CYCLOPROPA[A]NAPHTHALEN-4-YL) -ACETYLAMINO]-PHENYLCARBAMOYL}-BUTYRIC ACID)
SCTR (Secretin)
CSNK2A1 (3-METHYL-1,6,8-TRIHYDROXYANTHRAQUINONE)
MMP1 (N-[3-(N'-HYDROXYCARBOXAMIDO)-2-(2-METHYLPROPYL)-PROPANOYL]-O-TYROSINE-N-METHYLAMIDE)
ESR1, NCOA2 ((9ALPHA,13BETA,17BETA)-2-[(1Z)-BUT-1-EN-1-YL]ESTRA-1,3,5(10)-TRIENE-3,17-DIOL)
AR ((3AALPHA,4ALPHA,7ALPHA,7AALPHA)- 3A,4,7,7A-TETRAHYDRO-2-(4-NITRO-1-NAPHTHALENYL)-4,7-ETHANO-1H-ISOINDOLE-1,3(2H)-DIONE)
CTSD (CYCLOHEXYLMETHYL-2,3-DIHYDROXY-5-METHYL-HEXYLAMIDE)
MAPK8, MAPK8IP1 (6-CHLORO-9-HYDROXY-1,3-DIMETHYL-1,9-DIHYDRO-4H-PYRAZOLO[3,4-B]QUINOLIN-4-ONE)
IGHG1, IGKC ((1S,2S,5S)2-(4-GLUTARIDYLBENZYL)-5-PHENYL-1-CYCLOHEXANOL; A gamma-aminobutyric acid-based hapten where a 4-substituted benzoyl group is attached to nitrogen. (Chemical Entities of Biological Interest Ontology, CHEBI_43278))
ALOX5 (MLN-977)
MMP1, MMP8 (METHYLAMINO-PHENYLALANYL-LEUCYL-HYDROXAMIC ACID)
SPINK6 (Leucine - Reduced Carbonyl)
F2 (1-GUANIDINO-4-(N-PHENYLMETHANESULFONYL-L-LEUCYL-L-PROLYLAMINO)BUTANE)
PYGM (7-{2,6-DICHLORO-4-[3-(2-CHLORO-BENZOYL)-UREIDO]-PHENOXY}-HEPTANOIC ACID)
HSD11B1 (2-(2-CHLORO-4-FLUOROPHENOXY)-2-METHYL-N-[(1R,2S,3S,5S,7S)-5-(METHYLSULFONYL)-2-ADAMANTYL]PROPANAMIDE)
PREP (2-{3-[(2S)-4,4-difluoro-2-(pyrrolidin-1-ylcarbonyl)pyrrolidin-1-yl]-3-oxopropyl}-isoindole-1,3(2H)-dione)
MAOB (7-[(3-CHLOROBENZYL)OXY]-4-[(METHYLAMINO)METHYL]-2H-CHROMEN-2-ONE)
HMGCR (7-[3-(4-FLUORO-PHENYL)-1-ISOPROPYL-1H-INDOL-2-YL]-3,5-DIHYDROXY-HEPTANOIC ACID)
AR ((2S)-3-(4-chloro-3-fluorophenoxy)-N-[4-cyano-3-(trifluoromethyl)phenyl]-2-hydroxy-2-methylpropanamide)
MAPKAPK2 ((10R)-10-methyl-3-(6-methylpyridin-3-yl)-9,10,11,12-tetrahydro-8H-[1,4]diazepino[5',6':4,5]thieno[3,2-f]quinolin-8-one)
MMP3 (2-[3-(5-MERCAPTO-[1,3,4]THIADIAZOL-2-YL)-UREIDO]-N-METHYL-3-PHENYL-PROPIONAMIDE; A thiadiazole that has formula C13H15N5O2S2. (Chemical Entities of Biological Interest Ontology, CHEBI_40873))
F2 (4-(2,5-DIAMINO-5-HYDROXY-PENTYL)-PHENOL)
CA2 (N-[(2R)-5-(aminosulfonyl)-2,3-dihydro-1H-inden-2-yl]-2-propylpentanamide)
ARG1 (S-propylamine-L-cysteine)
PRSS1 (Bis(5-Amidino-Benzimidazolyl)Methane)
ESR1 (1-[4-(Octahydro-Pyrido[1,2-a]Pyrazin-2-Yl)-Phenyl]-2-Phenyl-1,2,3,4-Tetrahydro-Isoquinolin-6-Ol)
IL2 ((1H-indol-3-yl)-(2-mercapto-ethoxyimino)-acetic acid)
